# abnormal luminal closure

Organism: Mus musculus
Source: Mouse Genome Informatics, Mammalian Phenotype annotations of single-gene genotypes

an anomaly in the degree to which (for each species) the uterine epithelium closes over and makes contact with, and secures an implanting blastocyst

Genes whose perturbation gives this phenotype (2):
- Fkbp4 (FK506 binding protein 4): Fkbp4<tm1Dvds>/Fkbp4<tm1Dvds> PMID:16176985
- Greb1 (gene regulated by estrogen in breast cancer protein): Greb1<em1Rkom>/Greb1<em1Rkom> PMID:38431630

Identifier: MP:0009664
Parent terms: is a abnormal embryo implantation; is a abnormal uterine environment
